negative regulation of glucagon secretion
Canis lupus familiaris, Gene Ontology annotations

Any process that stops, prevents, or reduces the frequency, rate or extent of the regulated release of glucagon.

Identifier: GO:0070093
Synonyms: down regulation of glucagon secretion; down-regulation of glucagon secretion; downregulation of glucagon secretion
Parent terms: is a regulation of glucagon secretion; is a negative regulation of peptide hormone secretion
Regulates: negatively regulates glucagon secretion
Aspect: biological process
Evidence codes: IEA electronic annotation

Genes annotated directly (3):
- CRH (corticotropin releasing hormone): involved in, IEA
- LEP (leptin): involved in, IEA
- SRRM3 (serine/arginine repetitive matrix 3): involved in, IEA
